Disease: Testicular Germ Cell Tumor
Species: Homo sapiens
Database: DisGeNET, curated associations
UMLS: C1336708
Class: Neoplastic Process

Associated genes (14):
- KIT (KIT proto-oncogene, receptor tyrosine kinase): score 0.63; CTD, GENOMICS_ENGLAND, UNIPROT; 0 papers
- FGFR3 (fibroblast growth factor receptor 3): score 0.50; CTD, UNIPROT; 1 papers
- STK11 (serine/threonine kinase 11): score 0.50; CTD, UNIPROT; 2 papers
- HPGDS (hematopoietic prostaglandin D synthase): score 0.42; CTD; 1 papers
- PITX1 (paired like homeodomain 1): score 0.41; CTD; 1 papers
- MAD1L1 (mitotic arrest deficient 1 like 1): score 0.41; CTD; 1 papers
- RFWD3 (ring finger and WD repeat domain 3): score 0.41; CTD; 1 papers
- PRDM14 (PR/SET domain 14): score 0.40; CTD; 1 papers
- BCL10 (BCL10 immune signaling adaptor): score 0.31; CTD; 0 papers
- ALOX5 (arachidonate 5-lipoxygenase): score 0.30; CTD; 1 papers
- ALOX12B (arachidonate 12-lipoxygenase, 12R type): score 0.30; CTD; 1 papers
- DAZL (deleted in azoospermia like): score 0.30; CTD; 1 papers
- MMP2 (matrix metallopeptidase 2): score 0.30; CTD; 1 papers
- STK10 (serine/threonine kinase 10): score 0.30; UNIPROT; 1 papers
